# putrescine transport

Organism: Homo sapiens
Source: Gene Ontology annotations
Aspect: biological process
Evidence codes: IDA direct assay; IEA electronic annotation

The directed movement of putrescine into, out of or within a cell, or between cells, by means of some agent such as a transporter or pore. Putrescine is 1,4-diaminobutane, the polyamine formed by decarboxylation of ornithine and the metabolic precursor of spermidine and spermine.

Genes annotated directly (6):
- SLC22A2 (solute carrier family 22 member 2): involved in, IDA PMID:21128598
- ATP13A4 (ATPase 13A4): involved in, IEA
- SLC45A4 (solute carrier family 45 member 4): involved in, IEA
- ATP13A3 (ATPase 13A3): involved in, IEA
- SLC47A1 (solute carrier family 47 member 1): involved in, IDA PMID:21128598
- SLC22A1 (solute carrier family 22 member 1): involved in, IDA PMID:21128598

Identifier: GO:0015847
Parent terms: is a polyamine transport
